dvl
Homo sapiens, Harmonizome dataset GeneRIF Biological Term Annotations

Set type: biological term
Association: gene-biological term associations from literature-supported statements describing functions of genes
Measurement: association by literature curation

Genes (26):
- CTNNB1 (catenin beta 1)
- SCYL2 (SCY1 like pseudokinase 2)
- GSK3B (glycogen synthase kinase 3 beta)
- CYLD (CYLD lysine 63 deubiquitinase)
- DVL2 (dishevelled segment polarity protein 2)
- WNT3A (Wnt family member 3A)
- YWHAB (tyrosine 3-monooxygenase/tryptophan 5-monooxygenase activation protein beta)
- FZD5 (frizzled class receptor 5)
- DACT1 (dishevelled binding antagonist of beta catenin 1)
- TCF7L2 (transcription factor 7 like 2)
- TMEM88 (transmembrane protein 88)
- WNT1 (Wnt family member 1)
- LRP6 (LDL receptor related protein 6)
- CSNK1E (casein kinase 1 epsilon)
- JUN (Jun proto-oncogene, AP-1 transcription factor subunit)
- FZD6 (frizzled class receptor 6)
- DAAM1 (dishevelled associated activator of morphogenesis 1)
- DVL1 (dishevelled segment polarity protein 1)
- FRAT1 (FRAT regulator of Wnt signaling pathway 1)
- PI4K2A (phosphatidylinositol 4-kinase type 2 alpha)
- AXIN1 (axin 1)
- WWOX (WW domain containing oxidoreductase)
- DIXDC1 (DIX domain containing 1)
- DVL1P1 (dishevelled segment polarity protein 1 pseudogene 1)
- MARK2 (microtubule affinity regulating kinase 2)
- DVL3 (dishevelled segment polarity protein 3)
